Glutarate iModulon
Escherichia coli K-12 MG1655, iModulonDB, dataset precise1k

Regulator: RpoS and H-NS and Crp and Lrp and GlaR and ppGpp
Function: Glutarate/aminobutyrate transport and catabolism
Category: Uncharacterized
Overlap with the known regulon: precision 100%, recall 100%
Method: independent component analysis of an RNA expression compendium
Expression variance explained: 0.32%

Member genes:
- csiD (b2659): PF08943 family protein CsiD [Energy production and conversion]
- lhgO (b2660): L-2-hydroxyglutarate oxidase [Energy production and conversion]
- gabD (b2661): NADP(+)-dependent succinate-semialdehyde dehydrogenase [Energy production and conversion]
- gabT (b2662): 4-aminobutyrate aminotransferase GabT [Amino acid transport and metabolism]
- gabP (b2663): 4-aminobutyrate:H(+) symporter [Amino acid transport and metabolism]
